# ABaraaappp

Organism: Caenorhabditis elegans
Source: WormBase anatomy annotations

embryonic cell

Genes expressed here (3):
- egl-18 (Putative transcription factor egl-18): WBPaper00004833
- elt-6 (Transcription factor elt-6): WBPaper00004833
- hcp-3 (Histone H3-like centromeric protein hcp-3): uncertain, WBPaper00005281

Genes expressed here: WBPaper00040986 (8):
pha-4, dhhc-10, eor-1, rad-54.L2, myrf-2, nhr-49, sup-37, cnd-1

Identifier: WBbt:0006655
Parent terms: is a embryonic cell
